GO term: glyoxylate catabolic process
Species: Schizosaccharomyces pombe
Database: Gene Ontology annotations
Description: The chemical reactions and pathways resulting in the breakdown of glyoxylate, the anion of glyoxylic acid, HOC-COOH.
Identifier: GO:0009436
Synonyms: glyoxylate breakdown; glyoxylate catabolism; glyoxylate degradation
Parent terms: is a aldehyde catabolic process; is a glyoxylate metabolic process; is a monocarboxylic acid catabolic process
Aspect: biological process
Evidence codes: IC inferred by curator; ISO sequence orthology

Genes annotated directly (4):
- gor1 (glyoxylate reductase): involved in, ISO
- gor2 (glyoxylate reductase): involved in, ISO
- icl1 (isocitrate lyase): involved in, IC
- SPOM_SPAC1039.07C (alanine-glyoxylate transaminase): involved in, ISO
